Grhl2 (grainyhead like transcription factor 2)
Mus musculus, TransmiR v3, ChIP-seq

Level 1: binding at a predicted promoter (19):
mmu-mir-101c, mmu-mir-1929, mmu-mir-1955, mmu-mir-203b, mmu-mir-3089, mmu-mir-339, mmu-mir-5106, mmu-mir-5124a, mmu-mir-6236, mmu-mir-6374, mmu-mir-6909, mmu-mir-6912, mmu-mir-6927, mmu-mir-6955, mmu-mir-7007, mmu-mir-702, mmu-mir-7046, mmu-mir-7216, mmu-mir-9769

Level 2: binding at a promoter supported by high-throughput data (10):
- mmu-mir-21a
- mmu-mir-7214
- mmu-mir-7042
- mmu-mir-6917
- mmu-mir-7672
- mmu-mir-6920
- mmu-mir-7059
- mmu-mir-744
- mmu-mir-3569
- mmu-mir-203
